retinitis pigmentosa 86
Homo sapiens, Rat Genome Database disease ontology annotations

A retinitis pigmentosa characterized by night blindness followed by progressive narrowing of visual fields and decline in visual acuity that has material basis in mutation in the KIAA1549 gene on chromosome 7q34.

Identifier: DOID:0112143
Synonyms: RP86
Parent terms: is a autosomal genetic disease; is a retinitis pigmentosa
Evidence codes: IAGP association of genotype and phenotype

Genes annotated directly (1):
- KIAA1549 (KIAA1549): IAGP from ClinVar; IAGP from OMIM; IAGP from ClinVar PMID:17576681; 2 more
